Organism: Homo sapiens
Source: Harmonizome
Sets of genes/proteins extracted from pathway figures in research publications using optical character recognition, updated for 2024

CD86, CSF1, OSR1 (PMC11077654__S1; Cerebrospinal Fluid Dysregulation via a SPAK and OSR1 Targeted Framework Nucleic Acid in Hydrocephalus (Pathway Figure Optical Character Recognition, ))
CTNNB1, GATA4, ILK, NFATC3, PDK1 (PMC1052008__F3; GSK-3 as a convergence point in hypertrophic signaling (Pathway Figure Optical Character Recognition, ))
JAK2, MTOR, STAT3 (PMC10813163__F1; Schematic illustration of leptin-induced signaling pathways (Pathway Figure Optical Character Recognition, ))
EIF4E, MTOR, RHEB (PMC2668371__F9; The proposed model (Pathway Figure Optical Character Recognition, ))
JAK2, PRL, SOCS3, STAT5A, STAT5B (PMC10149254__F5; Chemical composition of pigeon crop milk and factors affecting its production: a review (Pathway Figure Optical Character Recognition, ))
ATF2, IL19, NAPA, TLR3 (PMC1963413__F1; Oval of iNOS-inducing signaling pathways (Pathway Figure Optical Character Recognition, ))
CD40, PC, TLR4, TLR5 (PMC2408406__F1; Microvasculature in the pathogenesis of inflammatory bowel disease (Pathway Figure Optical Character Recognition, ))
COMT, SULT1A1, UGT1A1 (PMC1410736__F1; Disposition of 17Beta-estradiol (E2) and metabolites (Pathway Figure Optical Character Recognition, ))
MT-CO2, PPARG, TNF (PMC1360652__F6; Working model for the effects of 15d-PGJ2 and thiazolidinediones on TNF-stimulated NFKB activation and COX2 expression (Pathway Figure Optical Character Recognition, ))
CBL, CIRSR, EGF, EGFR, GRB2, SOS1 (PMC313952__F6; Caenorhabditis elegans SOS-1 is necessary for multiple RAS-mediated developmental signals (Pathway Figure Optical Character Recognition, ))
CHAD, GSDMD, GSDME, NLRP3 (PMC10311025__F8; Protective effects of IRG1/itaconate on acute colitis through the inhibition of gasdermins-mediated pyroptosis and inflammation response (Pathway Figure Optical Character Recognition, ))
FAS, PHGDH, PSAT1 (PMC10138520__F3; Glycolysis and its relationship with other metabolic pathways in TNBC (Pathway Figure Optical Character Recognition, ))
DPYSL3, EZH2, GSK3B (PMC11004261__F3; Revolutionizing pediatric neuroblastoma treatment: unraveling new molecular targets for precision interventions (Pathway Figure Optical Character Recognition, ))
ABI1, ABI3, CAMTA1, FER, GPX3 (PMC11280061__F7; Auxin-regulated TFRN attenuates ABA transport, conjugation and signaling (Pathway Figure Optical Character Recognition, ))
BMP2, CALCA, SMAD1, SMAD4 (PMC10944225__F8; Schematic summary of the mechanism of the role of BMP2 and the BMPR/Smad1 signaling pathway in the modulation of CGRP expression and progression of BCP (Pathway Figure Optical Character Recognition, ))
TRH, TRPC1, TRPC4, TRPC5 (PMC10880550__F5; Complex interactions among GIRK, TRPC1/4/5 and KCNQ channels with GPCRs via G proteins A or BG subunits and PIP2 in neurons (Pathway Figure Optical Character Recognition, ))
CAMTA1, CCR2, IRX4 (PMC11280061__F6; Auxin-regulated TFRN attenuates lignin biosynthesis (Pathway Figure Optical Character Recognition, ))
IL7R, MTOR, PTEN (PMC2996483__F3; Oncogenic Notch1 Signalling (Pathway Figure Optical Character Recognition, ))
CASP1, GSDMD, IL18, LSS, NLRP3, STAT1 (PMC11147929__F6; LSS affects endothelial cell pyroptosis through IKKE/STAT1/NLRP3 signaling pathway (Pathway Figure Optical Character Recognition, ))
ATG5, HMOX1, PPARG (PMC10647460__F7; Regulatory mechanism of cis-9, trans-11 CLA on milk fat synthesis (Pathway Figure Optical Character Recognition, ))
CRY1, HNRNPD, PER2 (PMC3021995__F3; Post-transcriptional control of mammalian clock genes (Pathway Figure Optical Character Recognition, ))
CDC42, RHO, SRC (PMC2396785__F2; Physiologic properties and regulation of the actin cytoskeleton in vascular smooth muscle (Pathway Figure Optical Character Recognition, ))
FASN, MUL1, NDUFAB1, NDUFS6 (PMC11079312__F8; Proposed lipogenic pathway regulated by MUL1 during conditions of HFD (Pathway Figure Optical Character Recognition, ))
ATM, HRAS, KRAS, SP2 (PMC2898064__F3; Overlay of predicted functional interactions onto a human curated GBM pathway from the TCGA data set (Pathway Figure Optical Character Recognition, ))
ABCC1, ABCC2, AR, PC, SI (PMC3000288__F1; Schematic representation of the As cycle in the environment and plants (Pathway Figure Optical Character Recognition, ))
CSE1L, PREX1, PTEN, STAU1, TF, ZEB1 (PMC10520073__F7; Graphical representation of the regulation mechanism underlying ABC variant rs4810856 and CRC risk (Pathway Figure Optical Character Recognition, ))
HIPK2, NLK, TAB1, WNT1 (PMC1237076__F7; Wnt-NLK pathway inhibits the activity of Myb family of proteins by two different mechanisms (Pathway Figure Optical Character Recognition, ))
EGF, EGFR, STAT6, TGFA (PMC1359062__F1; Ciliated cell differentiation into goblet cells requires 2 signals (Pathway Figure Optical Character Recognition, ))
HIF1A, ING4, VHL (PMC2094118__F1; The HIF1 pathway in normoxia (A) and hypoxia (B) (Pathway Figure Optical Character Recognition, ))
APP, KERA, SCRIB (PMC2998162__F2; Schematics of the Hippo pathway in flies and mice (Pathway Figure Optical Character Recognition, ))

Collection: PFOCR Pathway Figure Associations 2024
